cellular response to dsRNA
Homo sapiens, Harmonizome dataset GO Biological Process Annotations 2025

Any process that results in a change in state or activity of a cell (in terms of movement, secretion, enzyme production, gene expression, etc.) as a result of a double-stranded RNA stimulus. (Gene Ontology, GO_0071359)

Link: http://amigo.geneontology.org/amigo/term/GO:0071359
Set type: biological process
Association: gene-biological process associations from curated gene annotations
Measurement: association by literature curation

Genes (18):
RALB, IFNB1, NPM1, IFIH1, CGAS, RIOK3, PDE12, STING1, DHX9, RIGI, MUL1, CAV1, MAVS, FLOT1, IFIT1, ZCCHC3, PQBP1, COLEC12
